Organism: Homo sapiens
Source: Harmonizome dataset CCLE Cell Line Gene Mutation Profiles
Set type: cell line
Association: gene-cell line associations by mutation of gene in cell line
Measurement: gene mutation by hybrid capture sequencing

Genes (90):
GCNT2, CARD10, CEP43, AKAP9, TP63, PTEN, NPR1, HIF1A, MAPK6, MYLK, MAML3, NFKB1, KLK7, RB1, MAP3K1, VEGFD, BIRC6, WDHD1, ADAM28, RECQL4, FLI1, KAT6B, LDHA, ALPK1, TEC,
COQ8A, NCAM1, PTK7, MN1, CLTCL1, NCOA3, CHD1, STK31, STAT1, SEPTIN3, VEGFC, FMN2, LRP6, PNCK, TP53, MSH3, POU5F1B, BMP4, CASP4, TSSK3, FN1, NLRP3, KCTD14, CD40, PAX3,
MECOM, ETV1, EEF2K, FLT1, NEK3, EPHA6, RPS6KB1, NFIA, DIP2C, CACNB2, ILK, ALPK2, TMEM123, ADCK5, PDE4DIP, GRIA3, AKAP12, SHC1, CARD9, RIOK1, RIMS2, TTN, TGFB2, BAX, EPHB6,
RPS6KA5, PDGFRA, GUCY2C, ADGRG4, MLLT6, TNKS2, MMP8, MLKL, PPARGC1A, LRRK2, MAP3K14, ITPR2, NR1H2, REM1, CREB1

Set: HCC70
disease: primary ductal carcinoma (Cell Line Ontology, CLO_0003658)
